uterine corpus endometrial carcinoma (part 2 of 4)
Homo sapiens, Rat Genome Database disease ontology annotations

A uterine corpus cancer that is derives from the inner lining of the uterus.

Identifier: DOID:0050939
Parent terms: is a endometrial carcinoma; is a uterine corpus cancer
Evidence codes: IAGP association of genotype and phenotype

Genes annotated directly, continued:
- SAMD11: IAGP from ClinVar; IAGP from ClinVar PMID:25741868
- SBDS: IAGP from ClinVar; IAGP from ClinVar PMID:12496757
- SCARB1: IAGP from ClinVar PMID:25741868
- SCN1A: IAGP from ClinVar PMID:25741868
- SCN1B: IAGP from ClinVar; IAGP from ClinVar PMID:28492532
- SCN2A: IAGP from ClinVar PMID:17576681
- SCN8A: IAGP from ClinVar; IAGP from ClinVar PMID:28492532
- SCNN1G: IAGP from ClinVar PMID:10391210
- SEC24D: IAGP from ClinVar; IAGP from ClinVar PMID:25741868
- SERAC1: IAGP from ClinVar; IAGP from ClinVar PMID:17576681; IAGP from ClinVar PMID:25741868
- SERPINA1: IAGP from ClinVar; IAGP from ClinVar PMID:10194472; IAGP from ClinVar PMID:24033266
- SERPINH1 (serpin family H member 1): IAGP from ClinVar PMID:25741868
- SERPINI1: IAGP from ClinVar PMID:25741868
- SETD2: IAGP from ClinVar PMID:25741868
- SGSH: IAGP from ClinVar PMID:28492532
- SHANK3: IAGP from ClinVar; IAGP from ClinVar PMID:25741868
- SIK1: IAGP from ClinVar PMID:25741868
- SIL1: IAGP from ClinVar; IAGP from ClinVar PMID:25741868
- SIN3A: IAGP from ClinVar; IAGP from ClinVar PMID:25741868
- SLC16A1: IAGP from ClinVar PMID:25741868
- SLC25A22: IAGP from ClinVar PMID:25741868
- SLC25A4: IAGP from ClinVar; IAGP from ClinVar PMID:28492532
- SLC39A7 (solute carrier family 39 member 7): IAGP from ClinVar PMID:25741868
- SLC3A1 (solute carrier family 3 member 1): IAGP from ClinVar PMID:25741868
- SLC5A1 (solute carrier family 5 member 1): IAGP from ClinVar PMID:24033266
- SLC6A8: IAGP from ClinVar; IAGP from ClinVar PMID:15154114
- SMARCAL1: IAGP from ClinVar PMID:25741868
- SMARCE1: IAGP from ClinVar; IAGP from ClinVar PMID:25741868
- SMCHD1: IAGP from ClinVar; IAGP from ClinVar PMID:25741868
- SORD: IAGP from ClinVar PMID:25741868
- SP110: IAGP from ClinVar PMID:25741868
- SPAG1: IAGP from ClinVar; IAGP from ClinVar PMID:25741868
- SPARC: IAGP from ClinVar PMID:25741868
- SPEG: IAGP from ClinVar; IAGP from ClinVar PMID:25741868
- SPG11: IAGP from ClinVar; IAGP from ClinVar PMID:25741868
- SPG7: IAGP from ClinVar; IAGP from ClinVar PMID:16534102; IAGP from ClinVar PMID:17576681
- SPINK1: IAGP from ClinVar PMID:10691414
- SPTAN1: IAGP from ClinVar; IAGP from ClinVar PMID:25741868
- SPTBN2: IAGP from ClinVar; IAGP from ClinVar PMID:25741868
- SRPK2: IAGP from ClinVar; IAGP from ClinVar PMID:25741868
- ST3GAL5: IAGP from ClinVar; IAGP from ClinVar PMID:28492532
- STAC3: IAGP from ClinVar; IAGP from ClinVar PMID:25741868
- STAT1: IAGP from ClinVar; IAGP from ClinVar PMID:28492532
- STAT3: IAGP from ClinVar; IAGP from ClinVar PMID:28492532
- STRADA (STE20 related adaptor alpha): IAGP from ClinVar PMID:28492532
- STRC: IAGP from ClinVar PMID:24033266
- STXBP1: IAGP from ClinVar PMID:28492532
- SUN2: IAGP from ClinVar; IAGP from ClinVar PMID:25741868
- SYNE1: IAGP from ClinVar; IAGP from ClinVar PMID:25741868
- SYNJ1: IAGP from ClinVar PMID:25741868
- TALDO1: IAGP from ClinVar PMID:25741868
- TAPT1: IAGP from ClinVar; IAGP from ClinVar PMID:25741868
- TBK1: IAGP from ClinVar; IAGP from ClinVar PMID:25741868
- TBXAS1: IAGP from ClinVar PMID:25741868
- TCTN1: IAGP from ClinVar PMID:25741868
- TFG: IAGP from ClinVar; IAGP from ClinVar PMID:25741868
- TGFB1: IAGP from ClinVar; IAGP from ClinVar PMID:25741868
- TGFB3: IAGP from ClinVar PMID:25741868
- THADA: IAGP from ClinVar; IAGP from ClinVar PMID:25741868
- TIA1: IAGP from ClinVar; IAGP from ClinVar PMID:25741868
- TJP2: IAGP from ClinVar; IAGP from ClinVar PMID:28492532
- TLR3: IAGP from ClinVar PMID:25741868
- TMEM126A: IAGP from ClinVar; IAGP from ClinVar PMID:25741868
- TMEM237: IAGP from ClinVar; IAGP from ClinVar PMID:25741868
- TMEM67: IAGP from ClinVar; IAGP from ClinVar PMID:16199547
- TMPO: IAGP from ClinVar PMID:25741868
- TNFAIP3: IAGP from ClinVar PMID:20483768; IAGP from ClinVar PMID:25741868
- TNNI3: IAGP from ClinVar PMID:25741868
- TNS2 (tensin 2): IAGP from ClinVar; IAGP from ClinVar PMID:25741868
- TOR1AIP1 (torsin 1A interacting protein 1): IAGP from ClinVar PMID:25741868
- TP53: IAGP from ClinVar; IAGP from ClinVar PMID:11793474
- TPI1: IAGP from ClinVar; IAGP from ClinVar PMID:25741868
- TREM2: IAGP from ClinVar PMID:25042114
- TRIM28: IAGP from ClinVar; IAGP from ClinVar PMID:28492532
- TRIP11 (thyroid hormone receptor interactor 11): IAGP from ClinVar PMID:25741868
- TRMU: IAGP from ClinVar; IAGP from ClinVar PMID:25741868
- TRPM4: IAGP from ClinVar; IAGP from ClinVar PMID:28492532
- TRPV4: IAGP from ClinVar PMID:25741868
- TSC2: IAGP from ClinVar; IAGP from ClinVar PMID:21309039
- TSLIG3C: IAGP from ClinVar; IAGP from ClinVar PMID:28492532
- TTN (titin): IAGP from ClinVar; IAGP from ClinVar PMID:23861362
- TUBGCP6: IAGP from ClinVar; IAGP from ClinVar PMID:25741868
- TYK2: IAGP from ClinVar; IAGP from ClinVar PMID:25741868
- UBA1: IAGP from ClinVar PMID:25741868
- USH2A: IAGP from ClinVar PMID:24033266
- USP18: IAGP from ClinVar; IAGP from ClinVar PMID:25741868
- UTP4: IAGP from ClinVar; IAGP from ClinVar PMID:28492532
- VAV1: IAGP from ClinVar; IAGP from ClinVar PMID:28492532
- VCL (vinculin): IAGP from ClinVar; IAGP from ClinVar PMID:25741868
- VCP: IAGP from ClinVar; IAGP from ClinVar PMID:25741868
- VHL: IAGP from ClinVar PMID:17024664
- VPS13A: IAGP from ClinVar; IAGP from ClinVar PMID:25741868; IAGP from ClinVar PMID:28492532
- VPS13B: IAGP from ClinVar; IAGP from ClinVar PMID:19006247
- VPS13C: IAGP from ClinVar; IAGP from ClinVar PMID:25741868
- VPS45: IAGP from ClinVar; IAGP from ClinVar PMID:25741868
- WDFY3: IAGP from ClinVar; IAGP from ClinVar PMID:25741868
- WDR36: IAGP from ClinVar; IAGP from ClinVar PMID:28492532
- WDR62: IAGP from ClinVar; IAGP from ClinVar PMID:25741868
- WWOX: IAGP from ClinVar; IAGP from ClinVar PMID:25741868
- XPC: IAGP from ClinVar; IAGP from ClinVar PMID:18414213; IAGP from ClinVar PMID:25741868
- XPR1: IAGP from ClinVar; IAGP from ClinVar PMID:28492532
- ZAP70: IAGP from ClinVar PMID:25741868
- ZC3H4: IAGP from ClinVar; IAGP from ClinVar PMID:25741868
- ZCCHC8: IAGP from ClinVar; IAGP from ClinVar PMID:25741868
- ZFP57: IAGP from ClinVar PMID:18414213
- ZFYVE26: IAGP from ClinVar; IAGP from ClinVar PMID:25741868
- ZFYVE27: IAGP from ClinVar; IAGP from ClinVar PMID:16826525

Genes annotated directly: IAGP from ClinVar (7888):
A1CF, A2ML1, A3GALT2, AACS, AADAT, AANAT, AAR2, AARS1, AASDH, AATF, ABAT, ABCA1, ABCA10, ABCA13, ABCA2, ABCA5, ABCA6, ABCA7, ABCA8, ABCA9, ABCB1, ABCB10, ABCB4, ABCB5, ABCB8,
ABCC1, ABCC11, ABCC12, ABCC3, ABCC9, ABCD1, ABCD3, ABCE1, ABCF3, ABCG1, ABHD10, ABHD11, ABHD13, ABHD14B, ABHD15, ABHD16A, ABHD17A, ABHD18, ABHD2, ABHD4, ABHD5, ABHD6, ABI1, ABI2, ABI3BP,
ABITRAM, ABL2, ABLIM1, ABLIM2, ABLIM3, ABR, ABRAXAS2, ABTB2, AC007846.1, AC068587.4, AC138649.1, ACAA1, ACAA2, ACACA, ACACB, ACAD10, ACAD8, ACAD9, ACADL, ACADM, ACADVL, ACAN, ACAP1, ACAP2, ACAP3,
ACAT2, ACBD4, ACBD5, ACCS, ACD, ACE, ACE2, ACER3, ACIN1, ACKR3, ACLY, ACO1, ACOD1, ACOT11, ACOT13, ACOT7, ACOT8, ACOX1, ACOXL, ACP2, ACP3, ACP6, ACSL1, ACSL3, ACSL4,
ACSL5, ACSM1, ACSM2A, ACSM3, ACSM5, ACSS1, ACTMAP, ACTN1, ACTN2, ACTR3B, ACTR3C, ACTR5, ACTR6, ACTR8, ACVR1B, ACVR1C, ACVRL1, ACY3, ADAM10, ADAM12, ADAM17, ADAM19, ADAM23, ADAM32, ADAM33,
ADAM8, ADAM9, ADAMTS1, ADAMTS12, ADAMTS14, ADAMTS18, ADAMTS19, ADAMTS2, ADAMTS3, ADAMTS4, ADAMTS6, ADAMTS7, ADAMTSL1, ADAMTSL2, ADAMTSL5, ADAP1, ADAR, ADARB1, ADAT1, ADCK1, ADCK2, ADCK5, ADCY2, ADCY3, ADCY4,
ADCY5, ADCY6, ADCY7, ADCY8, ADCY9, ADD1, ADD2, ADD3, ADGB, ADGRB1, ADGRB2, ADGRB3, ADGRD1, ADGRE1, ADGRE5, ADGRF1, ADGRF3, ADGRG1, ADGRG2, ADGRG3, ADGRG5, ADGRL2, ADGRL3, ADGRL4, ADH1C,
ADH5, ADISSP, ADM5, ADNP2, ADORA1, ADPRHL1, ADPRS, ADRM1, ADSS1, AEBP2, AFAP1L1, AFAP1L2, AFDN, AFF1, AFF2, AFF3, AFF4, AFG2A, AFG2B, AFG3L2, AFTPH, AGAP1, AGBL3, AGBL4, AGFG1,
AGFG2, AGGF1, AGL, AGMAT, AGMO, AGO2, AGO4, AGPAT3, AGPAT4, AGPAT5, AGPS, AGR3, AGTPBP1, AGXT2, AHCTF1, AHCY, AHCYL1, AHCYL2, AHI1, AHNAK, AHR, AHSA1, AIDA, AIF1, AIF1L,
AIFM3, AIG1, AIMP1, AIMP2, AIPL1, AK2, AK4, AK5, AK7, AK8, AK9, AKAP1, AKAP10, AKAP11, AKAP12, AKAP13, AKAP6, AKAP8, AKAP8L, AKIP1, AKNA, AKNAD1, AKR1B1, AKR1C3, AKR1E2,
AKR7A2, AKT1S1, AKT3, AKTIP, AL022069.3, AL031121.2, ALAD, ALDH16A1, ALDH18A1, ALDH1A1, ALDH1B1, ALDH1L1, ALDH1L2, ALDH3A1, ALDH3B1, ALDH3B2, ALDH4A1, ALDH5A1, ALDH7A1, ALDH8A1, ALDH9A1, ALG1, ALG10B, ALG13, ALG5,
ALG6, ALG9, ALKBH3, ALKBH4, ALKBH5, ALKBH7, ALMS1, ALOX5, ALOX5AP, ALPG, ALPK1, ALPK2, ALPL, ALPP, ALS2CL, ALX4, AMBRA1, AMD1, AMDHD1, AMER3, AMMECR1L, AMN1, AMOT, AMOTL2, AMPD1,
AMPD2, AMPD3, AMY2B, AMZ1, ANAPC1, ANAPC10, ANAPC15, ANAPC2, ANAPC4, ANAPC5, ANGEL1, ANGPT1, ANGPTL4, ANK1, ANK2, ANK3, ANKAR, ANKDD1A, ANKDD1B, ANKFN1, ANKFY1, ANKH, ANKIB1, ANKMY1, ANKMY2,
ANKRD13A, ANKRD13B, ANKRD13C, ANKRD13D, ANKRD16, ANKRD17, ANKRD18A, ANKRD23, ANKRD24, ANKRD27, ANKRD28, ANKRD30A, ANKRD30B, ANKRD31, ANKRD33, ANKRD33B, ANKRD36, ANKRD44, ANKRD45, ANKRD46, ANKRD50, ANKRD53, ANKRD54, ANKRD55, ANKRD6,
ANKS1A, ANKS1B, ANKS3, ANKS6, ANKUB1, ANLN, ANO1, ANO10, ANO2, ANO3, ANO5, ANO6, ANO7, ANO8, ANO9, ANOS1, ANP32A, ANP32B, ANPEP, ANTXR1, ANTXR2, ANXA1, ANXA2, ANXA2R-OT1, ANXA3,
ANXA4, ANXA5, ANXA6, ANXA9, AOAH, AOC2, AOPEP, AOX1, AP1AR, AP1B1, AP1G1, AP1M1, AP1M2, AP1S2, AP1S3, AP2A1, AP2A2, AP2B1, AP2M1, AP3B1, AP3D1, AP3M1, AP3M2, AP3S1, AP4S1,
AP5M1, AP5Z1, APAF1, APBA1, APBA2, APBB1, APBB1IP, APBB2, APBB3, APC, APCDD1, APCDD1L, APEH, APH1A, APH1B, APIP, APLN, APLNR, APLP2, APOBEC3F, APOBEC3G, APOBEC3H, APOBR, APOC1, APOC4-APOC2,
APOD, APOL1, APOL2, APOM, APOOL, APP, APPBP2, APPL1, AQP3, AQP4, AQP5, AQP7, AQP9, AQR, AR, ARAF, ARAP1, ARAP2, ARAP3, ARCN1, AREL1, ARF1, ARFGAP1, ARFGAP3, ARFGEF1,
ARFGEF3, ARFRP1, ARHGAP1, ARHGAP10, ARHGAP11B, ARHGAP12, ARHGAP17, ARHGAP18, ARHGAP20, ARHGAP21, ARHGAP23, ARHGAP24, ARHGAP25, ARHGAP26, ARHGAP27, ARHGAP28, ARHGAP29, ARHGAP30, ARHGAP31, ARHGAP32, ARHGAP33, ARHGAP35, ARHGAP39, ARHGAP4, ARHGAP40,
ARHGAP42, ARHGAP44, ARHGAP45, ARHGAP9, ARHGEF1, ARHGEF10, ARHGEF10L, ARHGEF11, ARHGEF12, ARHGEF16, ARHGEF17, ARHGEF18, ARHGEF19, ARHGEF2, ARHGEF25, ARHGEF28, ARHGEF3, ARHGEF37, ARHGEF4, ARHGEF7, ARHGEF9, ARID1A, ARID2, ARID3A, ARID3B,
ARID4A, ARID4B, ARID5A, ARIH1, ARK2N, ARL1, ARL13B, ARL14EP, ARL2BP, ARL4A, ARL5A, ARL5B, ARL6IP4, ARMC1, ARMC2, ARMC3, ARMC5, ARMC6, ARMC8, ARMC9, ARMH3, ARMH4, ARNT, ARPC1A, ARPC3,
ARPC5, ARR3, ARRB2, ARRDC2, ARRDC3, ARRDC4, ARSB, ARSD, ARSF, ARSH, ART3, ART4, ARV1, ARVCF, ASAH1, ASAP1, ASAP2, ASAP3, ASB1, ASB13, ASB14, ASB2, ASB4, ASB7, ASB8,
ASB9, ASCC1, ASCC2, ASCC3, ASCL2, ASGR1, ASH1L, ASH2L, ASIC1, ASIC2, ASIC5, ASL, ASMT, ASMTL, ASPH, ASPSCR1, ASS1, ASTN1, ASTN2, ASXL2, ATAD1, ATAD2, ATAD2B, ATAD3A, ATAD3B,
ATAD3C, ATAD5, ATE1, ATF2, ATF3, ATF5, ATF6B, ATF7IP, ATF7IP2, ATG101, ATG12, ATG13, ATG16L1, ATG16L2, ATG2A, ATG2B, ATG3, ATG4A, ATG4B, ATG4C, ATG4D, ATG5, ATG7, ATG9A, ATL1,
ATL2, ATM, ATN1, ATP10D, ATP11A, ATP11B, ATP11C, ATP13A1, ATP13A4, ATP13A5, ATP1A1, ATP1A4, ATP1B3, ATP2A2, ATP2B1, ATP2B3, ATP2C1, ATP5F1B, ATP5F1C, ATP5MC3, ATP5ME, ATP5MJ, ATP5PF, ATP5PO, ATP6AP1,
ATP6V0A1, ATP6V0D1, ATP6V0D2, ATP6V0E1, ATP6V1A, ATP6V1B2, ATP6V1C1, ATP6V1C2, ATP6V1F, ATP6V1G1, ATP6V1H, ATP7A, ATP8A2, ATP8B2, ATP8B3, ATP8B4, ATP9A, ATP9B, ATPAF1, ATPAF2, ATPSCKMT, ATR, ATRAID, ATRNL1, ATRX,
ATXN1, ATXN10, ATXN2L, ATXN3, ATXN7, ATXN7L1, ATXN7L2, AUH, AUNIP, AUP1, AURKC, AUTS2, AVEN, AVL9, AXIN1, AZIN1, AZIN2, B3GALNT1, B3GALT5-AS1, B3GAT3, B3GLCT, B3GNT3, B4GALNT2, B4GALNT3, B4GALNT4,
B4GALT1, B4GALT2, B4GALT5, B4GALT6, B4GALT7, B9D1, B9D2, BABAM1, BACE1, BACH1, BACH2, BAD, BAG6, BAIAP2, BAIAP3, BANF1, BANK1, BANP, BARD1, BASP1, BAX, BAZ1A, BAZ1B, BAZ2A, BAZ2B,
BBC3, BBIP1, BBOF1, BBS1, BBS12, BBS4, BCAM, BCAR1, BCAR3, BCAS1, BCAS3, BCAS4, BCCIP, BCDIN3D, BCHE, BCKDK, BCL10, BCL11A, BCL2, BCL2A1, BCL2L11, BCL2L12, BCL2L13, BCL6B, BCL7A,
BCL7B, BCLAF1, BCO1, BCOR, BCORL1, BCR, BCS1L, BDH1, BDH2, BDP1, BECN1, BEGAIN, BEND2, BEND7, BET1, BEX3, BHLHE40-AS1, BICD1, BICD2, BICDL1, BICDL2, BICRA, BICRAL, BID, BIK,
BIN1, BIRC2, BIRC5, BIRC6, BKGD, BLMH, BLNK, BLOC1S6, BLTP1, BLTP2, BLTP3A, BLTP3B, BMF, BMP1, BMP2, BMP2K, BMP5, BMP6, BMPER, BMPR1B, BMS1, BNC2, BNIP2, BOC, BOD1L1,
BOK, BORA, BPIFB6, BPTF, BRAF, BRAP, BRAT1, BRCA2, BRD1, BRD3, BRD7, BRD8, BRD9, BRDT, BRF1, BRF2, BRI3, BRI3BP, BRICD5, BRIP1, BRK1, BRME1, BRMS1, BROX, BRPF1,
BRPF3, BRSK1, BRSK2, BRWD3, BSDC1, BSG, BSN, BSPRY, BST1, BTAF1, BTBD1, BTBD10, BTBD17, BTBD19, BTBD3, BTBD7, BTBD8, BTBD9, BTC, BTF3, BTF3L4, BTG1, BTN2A1, BTN3A3, BTRC,
BUB1B, BUB3, BUD13, BUD23, BZW2, C10orf67, C11orf16, C11orf68, C12orf43, C12orf56, C12orf57, C12orf71, C12orf75, C14orf180, C15orf40, C16orf46, C16orf78, C16orf89, C16orf95, C16orf96, C17orf75, C18orf54, C18orf61, C19orf18, C19orf25,
C19orf47, C1D, C1orf159, C1orf174, C1orf198, C1orf21, C1orf54, C1orf56, C1QBP, C1QTNF1, C1QTNF9B, C20orf96, C21orf58, C21orf91, C2CD2, C2CD2L, C2orf42, C2orf69, C2orf76, C3orf22, C3orf38, C3orf49, C3orf70, C4orf36, C4orf46,
C5, C5orf22, C5orf24, C5orf63, C6orf118, C6orf163, C6orf52, C7, C8G, C8orf34-AS1, C8orf74, C8orf89, C9orf72, C9orf78, C9orf85, CA10, CA13, CA2, CA5A, CAAP1, CAB39L, CABIN1, CABLES2, CABP1, CACFD1,
CACHD1, CACNA1A, CACNA1B, CACNA1D, CACNA1E, CACNA1H, CACNA2D1, CACNA2D2, CACNA2D3, CACNA2D4, CACNB2, CACNB3, CACNG4, CACNG8, CACTIN, CAD, CADM4, CADPS2, CAGE1, CALB1, CALCOCO1, CALCOCO2, CALCR, CALD1, CALM1,
CALML4, CALN1, CALR, CALR3, CALU, CAMK1D, CAMK2B, CAMK2D, CAMK4, CAMKK2, CAMKMT, CAMLG, CAMSAP1, CAMSAP2, CAMSAP3, CAMTA1, CAMTA2, CAND1, CAND2, CANX, CAPN1, CAPN11, CAPN12, CAPN13, CAPN14,
CAPN15, CAPN2, CAPN3, CAPN5, CAPN6, CAPN7, CAPN9, CAPNS1, CAPRIN1, CAPRIN2, CAPS, CAPS2, CAPZA2, CARD10, CARD11, CARD19, CARD6, CARD8, CARF, CARM1, CARMIL1, CARMIL2, CARS1, CASC3, CASKIN1,
CASP1, CASP12, CASP2, CASP4, CASP6, CASP8, CASR, CASS4, CAST, CASTOR1, CASZ1, CATSPER3, CATSPER4, CATSPERB, CATSPERD, CATSPERG, CATSPERT, CAVIN1, CBARP, CBFA2T2, CBFA2T3, CBL, CBLB, CBLC, CBLL1,
CBS, CBX2, CBX4, CBX5, CBX7, CC2D1B, CCAR1, CCBE1, CCDC102A, CCDC102B, CCDC117, CCDC12, CCDC122, CCDC13, CCDC137, CCDC14, CCDC141, CCDC144A, CCDC148, CCDC149, CCDC150, CCDC154, CCDC159, CCDC17, CCDC170,
CCDC171, CCDC174, CCDC175, CCDC178, CCDC18, CCDC181, CCDC186, CCDC191, CCDC198, CCDC22, CCDC24, CCDC25, CCDC27, CCDC28B, CCDC3, CCDC30, CCDC33, CCDC38, CCDC40, CCDC43, CCDC47, CCDC57, CCDC6, CCDC61, CCDC62,
CCDC66, CCDC68, CCDC7, CCDC73, CCDC77, CCDC80, CCDC82, CCDC83, CCDC85A, CCDC85C, CCDC88A, CCDC88B, CCDC90B, CCDC92, CCDC93, CCHCR1, CCL22, CCL25, CCL4, CCL8, CCM2, CCM2L, CCN1, CCN3, CCNA1,
CCNA2, CCNB1, CCNB2, CCND1, CCND2, CCNDBP1, CCNE2, CCNG1, CCNG2, CCNH, CCNJL, CCNL1, CCNP, CCNQ, CCNT1, CCNT2, CCP110, CCS, CCSER2, CCT3, CCT4, CCT5, CCT7, CCT8, CCZ1,
CD101, CD151, CD163, CD164, CD200R1, CD209, CD22, CD244, CD247, CD276, CD2AP, CD2BP2, CD300C, CD36, CD38, CD3D, CD3E, CD4, CD44, CD47, CD5, CD55, CD58, CD6, CD70,
CD74, CD80, CD82, CD86, CD96, CD99, CD99L2, CDADC1, CDC123, CDC14B, CDC16, CDC20, CDC20B, CDC25A, CDC25B, CDC25C, CDC27, CDC34, CDC37, CDC37L1, CDC42, CDC42BPA, CDC42BPB, CDC42BPG, CDC42SE2,
CDC50A, CDC5L, CDC7, CDCA2, CDCA5, CDCA7L, CDCP2, CDH1, CDH10, CDH11, CDH12, CDH15, CDH16, CDH17, CDH18, CDH22, CDH26, CDH3, CDH6, CDHR2, CDHR5, CDIP1, CDK1, CDK10, CDK11B,
CDK13, CDK14, CDK16, CDK17, CDK18, CDK20, CDK5RAP1, CDK5RAP3, CDK6, CDK7, CDK8, CDKAL1, CDKL1, CDKL2, CDKL3, CDKL5, CDKN1A, CDKN1C, CDKN2AIP, CDKN3, CDNF, CDO1, CDON, CDR2L, CDS1,
CDS2, CDV3, CDYL2, CEACAM19, CEACAM4, CEACAM5, CEACAMP10, CEBPG, CEBPZ, CECR2, CEL, CELA1, CELA2A, CELA3A, CELF1, CELSR1, CELSR2, CELSR3, CEMIP2, CENPC, CENPE, CENPF, CENPH, CENPI, CENPL,
CENPO, CENPP, CENPT, CENPV, CEP104, CEP112, CEP126, CEP128, CEP131, CEP135, CEP152, CEP162, CEP170, CEP170B, CEP19, CEP192, CEP20, CEP295, CEP350, CEP43, CEP44, CEP55, CEP57, CEP68, CEP70,
CEP72, CEP78, CEP83, CEP85, CEP85L, CEP89, CEP95, CEPT1, CERCAM, CERK, CERKL, CERS4, CERS6, CERT1, CES1, CES2, CES5A, CETP, CFAP100, CFAP119, CFAP144, CFAP206, CFAP210, CFAP221, CFAP251,
CFAP263, CFAP36, CFAP43, CFAP46, CFAP47, CFAP53, CFAP57, CFAP61, CFAP65, CFAP69, CFAP70, CFAP73, CFAP96, CFDP1, CFH, CFI, CFL1, CGB5, CGN, CGNL1, CGREF1, CGRRF1, CHADL, CHAF1A, CHAF1B,
CHASERR, CHCHD3, CHD1, CHD2, CHD3, CHD4, CHD5, CHD6, CHD8, CHD9, CHERP, CHFR, CHGB, CHID1, CHKA, CHL1, CHLSN, CHM, CHMP1A, CHMP6, CHMP7, CHN1, CHN2, CHODL, CHORDC1,
CHP1, CHPF2, CHPT1, CHRAC1, CHRD, CHRFAM7A, CHRNA1, CHRNA7, CHRNB4, CHST1, CHST10, CHST15, CHST6, CHSY3, CHTF18, CHTOP, CHUK, CIAO2A, CIAO3, CIAPIN1, CIB1, CIC, CILK1, CILP, CILP2,
CIMAP1D, CIMIP1, CIMIP5, CINP, CIP2A, CIRBP, CISD3, CIZ1, CKAP4, CKAP5, CKM, CKS1B, CKS2, CLASP1, CLASP2, CLASRP, CLBA1, CLCN3, CLCN6, CLCN7, CLDN10, CLDN12, CLDN15, CLDN7, CLEC10A,
CLEC12A, CLEC17A, CLEC18B, CLEC4A, CLEC4D, CLEC4E, CLEC4F, CLEC5A, CLHC1, CLIC3, CLIC5, CLINT1, CLIP1, CLIP4, CLK1, CLK4, CLLU1, CLMP, CLN6, CLNK, CLNS1A, CLPB, CLPSL2, CLPTM1, CLPTM1L,
CLPX, CLSPN, CLSTN1, CLSTN2, CLSTN3, CLTC, CLTCL1, CLU, CLUH, CLVS2, CLXN, CMAS, CMBL, CMC1, CMIP, CMPK1, CMPK2, CMSS1, CMTM2, CMTM7, CMTM8, CMYA5, CNBD1, CNBD2, CNDP1,
CNDP2, CNGB1, CNIH2, CNKSR1, CNKSR2, CNKSR3, CNNM2, CNNM3, CNOT10, CNOT11, CNOT12, CNOT3, CNOT4, CNOT6, CNOT6L, CNST, CNTFR, CNTLN, CNTN1, CNTN2, CNTN3, CNTN5, CNTN6, CNTNAP3, CNTNAP3B,
CNTNAP5, CNTRL, CNTROB, COA1, COA3, COA5, COA6, COBL, COBLL1, COG3, COG4, COG5, COG8, COL11A1, COL11A2, COL14A1, COL15A1, COL16A1, COL17A1, COL18A1, COL19A1, COL20A1, COL21A1, COL22A1, COL23A1,
COL26A1, COL27A1, COL28A1, COL2A1, COL4A5, COL4A6, COL5A2, COL5A3, COL6A5, COL6A6, COLGALT1, COMMD2, COMMD6, COMMD7, COMMD8, COMTD1, COP1, COPA, COPB1, COPB2, COPG2, COPS2, COPS3, COPS4, COPS5,
COPS6, COPZ2, COQ10B, COQ3, COQ4, CORIN, CORO1B, CORO1C, CORO2A, CORO2B, COTL1, COX18, COX4I2, COX5B, COX7A1, COX7A2, COX7B, COXFA4L2, CPA3, CPA4, CPA5, CPAMD8, CPAP, CPE, CPEB1,
CPEB4, CPED1, CPLX2, CPM, CPNE2, CPNE4, CPNE7, CPNE8, CPNE9, CPO, CPQ, CPS1, CPSF1, CPSF2, CPSF3, CPSF4L, CPSF6, CPT1A, CPVL, CPXM1, CPXM2, CPZ, CR1, CRABP2, CRACD,
CRACDL, CRADD, CRAMP1, CRAT, CRB1, CREB3L2, CREB3L4, CREB5, CREBBP, CREBRF, CRELD1, CRELD2, CRIM1, CRIP2, CRISP3, CRISPLD1, CRK, CRLF2, CRLF3, CRLS1, CRNKL1, CROCC, CROT, CRTAM, CRTC1,
CRTC2, CRTC3, CRY1, CRY2, CRYBA1, CRYBB3, CRYBG1, CRYBG2, CRYBG3, CRYM, CRYZ, CRYZL1, CS, CSAD, CSDC2, CSE1L, CSF1, CSGALNACT1, CSGALNACT2, CSK, CSMD1, CSMD2, CSMD3, CSN1S1, CSNK1A1,
CSNK1G1, CSNK1G2, CSNK1G3, CSNK2A1, CSPG4, CSPP1, CSRP1, CST1, CST3, CST6, CSTF1, CSTPP1, CTBP1, CTBP2, CTCF, CTCFL, CTDNEP1, CTDP1, CTDSP2, CTDSPL, CTDSPL2, CTH, CTHRC1, CTIF, CTNNA2,
CTNNAL1, CTNNB1, CTNNBL1, CTNND2, CTPS2, CTRC, CTSA, CTSB, CTSH, CTSL, CTSO, CTSS, CTSV, CTSW, CTTN, CTTNBP2, CTTNBP2NL, CTU2, CUEDC2, CUL2, CUL3, CUL4A, CUL4B, CUL5, CUL7,
CUL9, CUTA, CUTC, CUX1, CUX2, CWC15, CWC22, CWC25, CWC27, CWF19L1, CWF19L2, CX3CL1, CXADR, CXCL13, CXCL14, CXCL8, CXCL9, CXorf38, CXorf58, CXXC1, CXXC4, CYB561, CYB5A, CYB5B, CYB5D2,
CYB5R1, CYB5R3, CYBA, CYBB, CYBRD1, CYFIP1, CYLC2, CYP11A1, CYP20A1, CYP21A2, CYP27A1, CYP2B6, CYP2E1, CYP2F1, CYP2J2, CYP2S1, CYP39A1, CYP46A1, CYP4A11, CYP4F11, CYP4F12, CYP4F3, CYP4V2, CYP51A1, CYP7B1,
CYRIA, CYRIB, CYSLTR1, CYSTM1, CYTH1, CYTH2, CYTH3, CYTIP, CZIB, DAAM1, DAAM2, DAB1, DAB2IP, DACH1, DACT2, DACT3, DAGLA, DAGLB, DAND5, DAP, DAP3, DAPK1, DAPK2, DAPK3, DARS1,
DAXX, DAZAP1, DAZAP2, DBNL, DBR1, DCAF1, DCAF11, DCAF12, DCAF13, DCAF15, DCAF4, DCAF6, DCAF7, DCC, DCDC2, DCHS2, DCLK1, DCLK2, DCLRE1A, DCLRE1C, DCN, DCP1B, DCP2, DCPH1, DCPS,
DCTD, DCTN3, DCTN4, DCTN6, DCUN1D1, DCUN1D3, DDAH1, DDB1, DDC, DDHD1, DDHD2, DDOST, DDR1, DDRGK1, DDX1, DDX12B, DDX17, DDX18, DDX19A, DDX19B, DDX20, DDX23, DDX25, DDX27, DDX39A,
DDX3X, DDX4, DDX41, DDX42, DDX46, DDX47, DDX49, DDX5, DDX50, DDX51, DDX52, DDX54, DDX56, DDX59, DDX6, DDX60, DDX60L, DEAF1, DECR1, DECR2, DEF8, DEK, DELE1, DENND11, DENND1A,
DENND1B, DENND1C, DENND2D, DENND3, DENND4A, DENND4B, DENND4C, DENND5A, DENND5B, DENND6B, DEPDC1B, DEPDC4, DEPDC7, DEPTOR, DERA, DERL1, DERL3, DESI2, DEUP1, DFFA, DGCR2, DGCR8, DGKA, DGKB, DGKD,
DGKE, DGKG, DGKH, DGKI, DGKQ, DGKZ, DGLUCY, DHCR24, DHDDS, DHFR, DHPS, DHRS11, DHRS12, DHRS3, DHRS4, DHRS4L2, DHRS7, DHRSX, DHX15, DHX30, DHX32, DHX34, DHX35, DHX36, DHX37,
DHX38, DHX40, DHX57, DHX58, DHX8, DHX9, DIAPH2, DIAPH3, DIDO1, DIMT1, DIP2A, DIP2B, DIP2C, DIPK2A, DIRAS1, DIRC3, DIS3, DIS3L, DIS3L2, DISP3, DIXDC1, DKC1, DKK3, DLC1, DLG2,
DLG3, DLG5, DLGAP1, DLGAP2, DLGAP5, DLK2, DLL4, DLST, DLX3, DLX4, DMAP1, DMBT1, DMC1, DMGDH, DMKN, DMRTC2, DMTF1, DMXL1, DMXL2, DNA2, DNAAF1, DNAAF10, DNAAF11, DNAAF19, DNAAF8,
DNAAF9, DNAH1, DNAH10, DNAH12, DNAH14, DNAH17, DNAH2, DNAH3, DNAH6, DNAH7, DNAI4, DNAI7, DNAJA1, DNAJA2, DNAJA3, DNAJA4, DNAJB11, DNAJB14, DNAJB2, DNAJB4, DNAJB6, DNAJC10, DNAJC11, DNAJC13, DNAJC14,
DNAJC16, DNAJC21, DNAJC24, DNAJC3, DNAJC6, DNAJC7, DNASE2, DNER, DNHD1, DNM1L, DNM3, DNMT1, DNMT3A, DNMT3L, DNTTIP2, DOCK1, DOCK10, DOCK11, DOCK2, DOCK4, DOCK5, DOCK7, DOCK9, DOK2, DOK4,
DOK6, DOP1A, DOP1B, DOT1L, DPCD, DPEP1, DPF2, DPH1, DPH6, DPH7, DPP10, DPP3, DPP4, DPP7, DPP8, DPP9, DPPA2, DPY19L1, DPY19L2, DPY19L3, DPY19L4, DPYD, DPYSL2, DPYSL3, DRAM1,
DRAM2, DRAXIN, DRC11, DRC4, DRC7, DRC9, DRD3, DRG1, DRG2, DRGX, DRICH1, DROSHA, DSC3, DSCAM, DSCAML1, DSCR9, DSN1, DSP, DST, DSTYK, DTD1, DTL, DTNA, DTNB, DTNBP1,
DTWD1, DTWD2, DTX1, DTX2, DTX4, DUOX1, DUS1L, DUSP1, DUSP16, DUSP19, DUSP22, DUSP4, DUSP7, DVL1, DYNC1H1, DYNC1I2, DYNC1LI1, DYNC2H1, DYNC2I1, DYNC2LI1, DYNLT3, DYRK1A, DYRK2, DYRK3, DYRK4,
DYSF, DZANK1, DZIP1, DZIP1L, DZIP3, E2F1, E2F3, E2F4, E2F6, E4F1, EAF1, EARS2, EBF1, EBP, ECD, ECE1, ECH1, ECHDC1, ECHDC3, ECHS1, ECM1, ECPAS, ECSCR, EDA, EDARADD,
EDEM1, EDEM3, EDF1, EDIL3, EDN3, EDNRA, EEA1, EED, EEF1AKMT2, EEF1B2, EEF1D, EEF1G, EEF2, EEF2K, EEIG1, EEPD1, EFCAB11, EFCAB13, EFCAB14, EFCAB7, EFHB, EFHC1, EFHC2, EFHD1, EFL1
